Disease: HYPOTHYROIDISM, CONGENITAL, NONGOITROUS, 1
Species: Homo sapiens
Database: DisGeNET, all sources
UMLS: C3493776
Class: Disease or Syndrome

Score 0.3 or more (1):
TSHR

Score 0.1 to 0.3 (2):
- IFIH1 (interferon induced with helicase C domain 1)
- CEP128 (centrosomal protein 128)

Score below 0.1, mostly text-mined (6):
- PTH (parathyroid hormone)
- GNAS (GNAS complex locus)
- SLC5A5 (solute carrier family 5 member 5)
- TG (thyroglobulin)
- DUOX2 (dual oxidase 2)
- CHNG3
